# nh2-terminal

Organism: Homo sapiens
Source: Harmonizome dataset Phosphosite Textmining Biological Term Annotations
Set type: biological term
Association: protein-biological term associations by occurrence of biological term in abstracts of publications describing phosphosite on protein
Measurement: association by text-mining

Genes (118):
MAPK1, CAMK4, SRC, PLN, H2BC15, PTK2, RPS6KB1, RPS6KA1, CACNA1D, POLR2A, EIF4EBP1, NFKBIA, WIPF1, PECAM1, IRS1, MAPK8IP3, FOXO1, NTRK1, RET, JUN, GTF2A1, IRS2, CDC25B, CDC25C, EZR,
ESR1, CTBP1, DUT, BMF, TP53, BAD, TRAF1, EPHB1, BRCA1, AMPH, PPP1R1B, PYGM, MAPK3, MAPK14, MAGEA11, SIK1, KCNJ1, ATF2, MYC, AQP2, ATN1, MAX, UNC5C, PRKCB, WRN,
STMN2, MAP3K11, SLC4A1, RAD17, SLC14A2, AKT1, MAP3K9, STK3, GSK3B, GYS1, TP73, GSTP1, FGD1, LGALS3, SIRPA, MSN, SLC12A3, STATH, NBN, CDKN1B, MAPK9, NFKBIB, NFKBIE, FADD, SLC12A1,
YWHAZ, GNAZ, PGR, MAP2K4, PTK2B, ATM, DAXX, SFN, RDX, AR, BCL2, KCNC4, TAGLN, STAT3, MAP2K7, CABP1, PIK3R1, SLC12A2, PLCG1, DCTN1, BLM, MAPK8, STMN1, BCL2L11, APP,
CTNNB1, EGFR, PDE4D, RXRA, HTT, CDK1, MAP3K5, MRE11, SP1, ICAM1, ARPP21, L1CAM, CAMK2A, RASSF1, MAP3K1, H1-6, CD33, ACE
